absent pharyngeal arch arteries
Mus musculus, Mouse Genome Informatics, Mammalian Phenotype annotations of single-gene genotypes

absence of the vessels formed within the six (five in mammals) pairs of branchial arches in embryogenesis; in the adult, some of these vessels give rise to the great vessels

Identifier: MP:0012493
Synonyms: absent aortic arches; absent branchial arch arteries; absent branchial arch artery; absent PAA; absent pharyngeal arch artery
Parent terms: is a abnormal pharyngeal arch artery morphology
Child terms with annotated genes: absent sixth pharyngeal arch artery (2); absent third pharyngeal arch artery (4); absent second pharyngeal arch artery (1); absent fourth pharyngeal arch artery (3)

Genes whose perturbation gives this phenotype (5):
- Aldh1a2 (aldehyde dehydrogenase family 1, subfamily A2): Aldh1a2<grim>/Aldh1a2<grim> PMID:21305688
- Tbx1 (T-box 1): Tbx1<tm1Bld>/Tbx1<tm1(Fgf8)Vite> PMID:16696966
- Hif1a (hypoxia inducible factor 1, alpha subunit): Hif1a<tm1Jhu>/Hif1a<tm1Jhu> PMID:9436976
- pal: pal/pal PMID:21305688
- Efnb2 (ephrin B2): Efnb2<tm1Kln>/Efnb2<tm1Kln> PMID:11163240

Further genes annotated to more specific terms (4):
Hand2 Pax9 Rdh10 Ripply3
